CCND2 (Homo sapiens): relations recorded in MSigDB transcription factor motif sets

CCND2 has its expression controlled by ATF2; CEBPB; CEBPD; CREB1; CUX1; E4F1; ELK1; FOXF2; GTF2A1; GTF2A2; HIF1A; HNF1A; LMO2; MAZ; MIF; MYB; MYOD1; NFE2L1; ONECUT1; PAX4; PBX1; REPIN1; RFX1; SPZ1; STAT5A [PMID 10072077, 11160217].
CCND2 has its expression controlled by STAT5B [PMID 10072077, 11160217]; TCF12; TCF3; TFAP4; UBP1; YY1; ZNF384.